AR-22383394-PROSTATE_CANCER-HUMAN
Homo sapiens, Harmonizome dataset ChEA Transcription Factor Binding Site Profiles

Study: PMID:22383394
Set type: transcription factor binding site profile
Association: gene-transcription factor binding site profile associations from low-throughput or high-throughput transcription factor functional studies
Measurement: association by data aggregation

Genes (1812):
AAGAB, ABAT, ABCA1, ABCB5, ABCC1, ABCC2, ABCC4, ABCD3, ABHD11, ABHD2, ABI1, ABRAXAS2, ABTB2, ACAA1, ACACA, ACBD6, ACER3, ACKR3, ACO1, ACOX3, ACP3, ACSL4, ACSM2B, ACSS3, ACTBL2,
ACTL7B, ACTR3, ACVR2A, ADAM10, ADAM28, ADAM7, ADAMTS12, ADAMTS15, ADAMTS18, ADAMTS3, ADAMTSL1, ADAMTSL3, ADARB1, ADARB2, ADCY1, ADGRA3, ADGRB3, ADGRG6, ADGRG7, ADGRL3, ADGRV1, ADRA2A, ADRB2, ADTRP, AFAP1L2,
AFF3, AFG2A, AFG3L2, AGBL1, AGBL3, AGGF1, AGR3, AGTPBP1, AHNAK, AIDA, AKAP1, AKAP10, AKAP12, AKAP19, AKAP5, AKAP6, AKAP7, AKR1B1, AKR1D1, ALDH1A1, ALDH1A3, ALDH1L1, ALDH8A1, ALDOB, ALG8,
ALK, ALLC, ALPK3, AMACR, AMOTL1, ANAPC13, ANAPC16, ANGPT1, ANGPT4, ANK2, ANK3, ANKFN1, ANKFY1, ANKRA2, ANKRD1, ANKRD29, ANKRD31, ANKRD44, ANKRD50, ANKRD55, ANO3, ANO4, ANTXR2, ANXA5, AOAH,
AOPEP, AP3S2, APBA1, APBB2, APC, APIP, APOA4, APOO, APPBP2, ARAP2, AREG, ARGFXP2, ARGLU1, ARHGAP26, ARHGAP32, ARHGAP5, ARHGEF12, ARHGEF18, ARHGEF26, ARHGEF28, ARHGEF3, ARHGEF7, ARID5B, ARL4A, ARL4C,
ARMC1, ARMC3, ARMC9, ARSK, ASB4, ASCC3, ASIC2, ASXL2, ATAD2B, ATF6, ATF7, ATG7, ATM, ATP1B1, ATP23, ATP6V0E1, ATP6V1G1, ATP8A1, ATP8B2, ATRNL1, ATRX, ATXN10, ATXN2, AUH, B3GALNT1,
B3GALT2, B3GAT1, B3GNT6, B4GALT1, B4GALT6, BANP, BARD1, BARX1, BARX2, BASP1, BBOX1, BBS4, BCAS3, BCHE, BCL10, BCL11B, BCL2L1, BCL9, BCORP1, BEND5, BFAR, BICD1, BLK, BLNK, BMP2K,
BMPR1B, BMPR2, BMS1, BNC2, BNIP5, BPIFA4P, BRD2, BRINP3, BTBD3, BTC, BUB3, C12orf42, C14orf132, C17orf67, C18orf54, C1orf116, C1orf21, C1orf87, C1QTNF3, C2orf76, C4orf33, C5orf15, C7orf25, C9orf152, CA10,
CA12, CAAP1, CABLES1, CACNA1C, CACNA2D1, CACNA2D3, CADPS2, CALM1, CALM2, CALML5, CAMK1, CAMKK2, CAMP, CAMSAP2, CAP2, CAPN7, CAPZB, CARD18, CARMIL1, CASP2, CATSPERB, CBFA2T2, CBLB, CBR4, CBY3,
CCDC141, CCDC18, CCDC186, CCDC54, CCDC57, CCDC74A, CCDC88A, CCDC88C, CCK, CCL1, CCNH, CCNL1, CCP110, CCSER1, CCT6B, CD180, CD55, CD83, CD86, CD93, CDC42EP3, CDC7, CDH1, CDH12, CDH13,
CDH19, CDH4, CDH7, CDH9, CDIN1, CDK19, CDK7, CDKAL1, CDKL1, CDKN2B-AS1, CDS2, CDV3, CDYL, CDYL2, CEMIP2, CENPE, CENPF, CENPW, CEP112, CEP350, CEP44, CEP57L1, CEP89, CFAP300, CFAP58,
CFAP61, CFAP91, CHD6, CHD9, CHKA, CHMP2B, CHN2, CHORDC1, CHP1, CHRDL1, CHRM3, CHRNA2, CHRNA7, CHST11, CHSY1, CHSY3, CIBAR1, CKAP5, CLASP2, CLDN1, CLDN8, CLIC5, CLOCK, CLPP, CLPTM1L,
CLTC, CLU, CMPK2, CMTM8, CNBD1, CNGB3, CNN3, CNOT2, CNRIP1, CNTLN, CNTN4, CNTNAP2, CNTNAP4, CNTNAP5, COBL, COBLL1, COG6, COL24A1, COL26A1, COL4A1, COL4A5, COL6A3, COMMD10, COPS8, CORIN,
CPAMD8, CPB1, CPEB3, CPLANE1, CPQ, CPSF7, CRBN, CREB3L1, CRIM1, CRISP2, CRISPLD1, CRISPLD2, CRTC1, CRYBG1, CRYBG3, CSGALNACT1, CSMD2, CSNK1A1, CSNK1G3, CSRNP1, CSRP2, CTAGE1, CTBP1, CTNNA2, CTNNBIP1,
CTNND1, CTTNBP2, CUL2, CUX1, CWC22, CWF19L2, CXCL1, CXCL8, CXCR6, CXorf51A, CYB5A, CYB5R3, CYLC2, CYP1B1-AS1, CYP3A43, CYP4F22, CYP7B1, CYRIA, CYTH3, DAAM1, DAAM2, DACT1, DAGLA, DAOA, DAPK1,
DAPL1, DARS1, DCLK2, DCN, DCUN1D1, DCUN1D3, DCUN1D5, DDAH1, DDC, DDHD1, DDIT4, DDX60, DENND1A, DENND2B, DENND5B, DGKB, DGKG, DGKI, DHFR, DHODH, DIO2, DIP2B, DIPK2A, DIRAS2, DIRC3,
DIS3L2, DISC1, DISP1, DLEC1, DLEU7, DLG5, DMRTA1, DMXL2, DNAH14, DNAH5, DNAH6, DNAH8, DNAJB3P, DNAJB4, DNAJB9, DNAL1, DNASE2B, DNM1L, DOCK1, DOCK2, DOCK5, DOCK7, DOCK8, DOP1A, DPP4,
DPT, DPYD, DRD3, DRGX, DSC3, DSCAM, DSE, DSEL, DSG1, DSG4, DTL, DTWD2, DUOX1, DUSP10, DUSP19, DYNC1I1, DYNC1I2, DYNC2H1, DZANK1, E2F7, EBF2, ECI2, EDC3, EDEM1, EEF2K,
EFCAB11, EFCAB6, EFCAB7, EFHB, EFNA1, EFNA5, EGFLAM, EGFR, EHD4, EHF, EIF2AK1, EIF3H, EIF4E, ELAVL4, ELF2, ELL2, ELOVL7, ELP4, ELP5, EMC2, EMCN, EML1, EML5, ENOX1, ENOX2,
ENPEP, ENTHD1, EPB41L4B, EPHA1, EPHA4, EPHA5, EPHA7, EPHB1, EPHX1, EPM2A, EPN1, EPN2, EPRS1, EQTN, ERBB4, ERCC6, ERCC6L2-AS1, ERICH5, ERO1B, ERP44, ERRFI1, ESF1, ESRRB, ESRRG, ETF1,
ETFA, ETNK1, ETV3, ETV6, EVX2, EWSAT1, EXOC4, EXOC6, EYA1, EYA2, EYA3, F9, FABP5, FABP7, FAM114A1, FAM13C, FAM149A, FAM169A, FAM170A, FAM171A1, FAM193A, FAM201A, FAM20C, FAM218A, FAM3B,
FAM3C, FAM43A, FAM47C, FAM66A, FAM81A, FAM9B, FANCL, FAR2, FASTKD2, FAT1, FBN1, FBN2, FBP1, FBXL17, FBXL4, FBXL5, FBXL7, FBXO15, FBXO46, FBXW2, FCF1, FCHSD2, FEM1C, FER, FERD3L,
FERMT2, FGD4, FGF7, FGGY, FHDC1, FIG4, FIGN, FILIP1L, FKBP5, FLG2, FLNB, FMN1, FN1, FNBP1L, FNDC3B, FNIP2, FOXB1, FOXG1, FOXJ2, FOXN2, FOXN3, FOXO3, FOXP2, FREM3, FRMD4B,
FRRS1, FSCB, FSHR, FSIP1, FSTL5, FTMT, FURIN, FUT8, FUT9, FYB2, FYRD1, FZD1, FZD8, GAB1, GABRB2, GABRB3, GABRG1, GABRG3, GADD45B, GALNT3, GALNTL5, GALNTL6, GALR1, GANC, GAPT,
GARIN6, GARRE1, GAS2, GAS7, GATA3, GATA6, GATB, GBE1, GBF1, GCG, GCLC, GDA, GGA2, GHR, GHRHR, GIPC2, GK2, GLDC, GLDN, GLI3, GLIS3-AS1, GLRX2, GLRX3, GLUD1, GLYATL2,
GMDS, GMNN, GNA12, GNAI1, GNAI3, GNAT3, GNPDA2, GOLPH3, GPAM, GPATCH2, GPC5, GPD1L, GPR149, GPR158, GPR37, GPR65, GPRIN3, GRAMD2B, GREB1L, GRHL1, GRIA4, GRIK1, GRIK2, GRXCR1, GSC,
GSDMC, GSPT1, GTF2E2, GTSF1, GUCY1A1, GUCY2C, GYG1, H2BC11, HAAO, HACD4, HAND2, HAO2, HAPLN2, HDAC9, HDGFL1, HEBP2, HEPACAM2, HERC3, HERC4, HERPUD2, HES2, HEY2, HGD, HHIPL2, HHLA2,
HIF1A, HIPK2, HLA-DMB, HLX, HMCN1, HMGCLL1, HMGXB4, HNF4G, HNMT, HOMER2, HOOK3, HOPX, HOXA1, HPGD, HPGDS, HRH2, HRH4, HRNR, HS1BP3, HS3ST1, HS3ST5, HS6ST3, HSD17B13, HSD17B6, HSD3B1,
HSP90AB2P, HSPA4, HSPBAP1, HTR2C, HTR7, HULC, ID4, IFNB1, IFT57, IGF1, IGF1R, IGFBP3, IGFBP7, IKZF2, IL10RB, IL1R1, IL1RAP, IL1RAPL1, IL31RA, IL6R, IL7, ILDR1, IMPG2, INO80C, INSC,
INSIG2, INSL6, INTS7, INVS, IP6K3, IPO7, IQGAP2, IQUB, IRAK1BP1, IRF2, IRS2, IRX2, ITFG1, ITGB3, ITGB3BP, ITGB8, ITIH5, ITPR2, JAG1, JAZF1, JMJD7-PLA2G4B, KALRN, KANSL1, KAT6B, KATNIP,
KBTBD8, KC6, KCMF1, KCNAB1, KCNC2, KCNE4, KCNG1, KCNH5, KCNH8, KCNJ2, KCNJ3, KCNJ5, KCNK1, KCNMB2, KCNN2, KCNS2, KCNU1, KCTD9, KDM4A, KDM6A, KIAA0040, KIAA0586, KIF2A, KITLG, KIZ,
KLF2, KLF6, KLF7, KLHL20, KLHL3, KLHL31, KLK15, KLK2, KLK3, KLKP1, KMT2A, KRT4, KRTAP22-2, KTN1, KTN1-AS1, KY, KYNU, LACTB2, LAMA1, LAMC1, LARS2, LCLAT1, LCP1, LCTL, LDLRAD3,
LDLRAD4, LEKR1, LEMD3, LEO1, LEP, LEPR, LGALS3, LGR4, LIFR, LIMD1, LIN28A, LINC00113, LINC00158, LINC00160, LINC00320, LINC00323, LINC00469, LINC00575, LINC00588, LINC00589, LINC01551, LINC01553, LINC02875, LINC02877, LINC02915,
LIPC, LMBR1, LMNB1, LMNTD1, LMO3, LMO4, LMO7, LMX1A, LMX1B, LNPEP, LOC100128164, LOC100131496, LOC100133920, LOC145474, LOC145837, LOC256880, LOC340357, LOC400940, LOC441204, LOC644669, LONP2, LPAR3, LPGAT1, LPP, LRBA,
LRIG1, LRIG3, LRMDA, LRP12, LRP1B, LRRC1, LRRC17, LRRC28, LRRC37A, LRRC3B, LRRC4C, LRRC7, LRRC75A, LRRIQ4, LRRN3, LRRTM1, LRRTM4, LSM3, LTN1, LURAP1L, LY6S-AS1, LY86, LYPLAL1, LYRM4, LYZL4,
MAB21L2, MACC1, MACROD2, MAF, MAFB, MAGI1, MALT1, MAML2, MAML3, MANBAL, MAOA, MAOB, MAP1B, MAP1LC3B2, MAP2K4, MAP3K5, MAP4, MAP4K4, MAP6, MAP7D1, MAPK4, MAPK6, MAPKAP1, MAPRE1, MAST4,
MB21D2, MBL2, MBOAT1, MCOLN2, MCPH1, MDFIC, MECOM, MED12L, MED27, MEDAG, MEF2C, MEG3, MEGF10, MEIS1, MEMO1, MEP1A, MERTK, METTL15, METTL8, MGME1, MGST1, MICAL2, MIPOL1, MIR1-2, MIR1203,
MIR1204, MIR1246, MIR1297, MIR1324, MIR137, MIR147A, MIR148A, MIR181B1, MIR186, MIR190A, MIR199A2, MIR30D, MIR32, MIR383, MIR492, MIR548C, MIR548F4, MIR548H2, MIR548H3, MIR572, MIR99AHG, MKLN1, MKRN1, MLLT3, MMP16,
MMP20, MMP24, MMP7, MMUT, MOB1B, MOBP, MPC2, MPDZ, MPHOSPH6, MPRIP, MRGPRD, MRPL1, MRPL32, MRPS28, MRPS31, MRTFB, MTCL1, MTERF1, MTHFD1L, MTM1, MTMR2, MTMR3, MTPN, MTRFR, MTX2,
MUC12, MUSK, MXRA7, MYBL1, MYCBP2, MYH10, MYH15, MYLIP, MYLK, MYO10, MYO16, MYO1B, MYO1D, MYO3B, MYO5A, MYO6, MYOCD, MYOF, MYRIP, NAA35, NACA4P, NALF1, NAV1, NAV2, NBAS,
NBEA, NCALD, NCAM2, NCKAP1, NCOA1, NCOA3, NCOR1P1, NDFIP1, NDRG1, NDST4, NDUFA12, NEBL, NECAB1, NECTIN1, NEDD4, NEDD4L, NEDD9, NEK1, NEK10, NELL1, NETO1, NEU3, NF1, NFATC1, NFIA,
NFIC, NFIL3, NFKBIA, NGF, NHEJ1, NHERF1, NIBAN1, NIN, NIPSNAP3B, NKX3-1, NLGN4Y, NLRC3, NMBR, NMD3, NME7, NNMT, NOBOX, NOVA1, NOX3, NPHP4, NPNT, NPVF, NPY, NPY2R, NR1I2,
NR2F2, NR3C1, NR3C2, NRG3, NRIP1, NRP1, NRSN1, NRXN3, NSMAF, NSUN3, NTHL1, NTN1, NTNG1, NTNG2, NUAK1, NUBPL, NUDT12, NUDT9, NUP35, NUP50, NUP93, NXPH2, NYAP2, OAS2, ODF1,
OGN, OLA1, OLFM3, OPCML, OPRK1, OR2F1, OR4K2, OR4N5, OR4Q3, OR5M11, OR6W1P, OR9Q2, ORC1, ORC5, OSBPL1A, OSBPL8, OSBPL9, OSTN, OTOL1, OTOR, OTUD7B, OTULINL, OTX2-AS1, OXCT1, OXSM,
P2RY1, PACRGL, PACS1, PACSIN2, PAG1, PAIP2B, PALLD, PALM2AKAP2, PAQR5, PARD3, PARG, PARP15, PARP8, PART1, PARVA, PAX1, PAX5, PAXBP1, PBOV1, PBX1, PCDH10, PCDH15, PCDH18, PCDH20, PCDH7,
PCGEM1, PCMTD1, PCMTD2, PCNX2, PCSK1, PDC, PDE10A, PDE11A, PDE4B, PDE4D, PDE7A, PDE9A, PDHX, PDIA5, PDK4, PDS5B, PDZD2, PDZD8, PDZRN3, PELI2, PELO, PER1, PER3P1, PEX2, PF4,
PGC, PHACTR1, PHACTR3, PHC2, PHF12, PHLDB2, PHYHIPL, PIAS1, PICALM, PIEZO2, PIGC, PIGK, PIK3AP1, PIK3CA, PIK3CG, PIK3R4, PIP, PITPNC1, PJA1, PKD2, PKD2L2, PKDCC, PKIA, PKP2, PLA2G5,
PLCB4, PLCXD2, PLCXD3, PLEKHA5, PLEKHG7, PLEKHH1, PLEKHM3, PLGRKT, PLIN2, PLPBP, PLPP3, PLPP6, PLS1, PLXNA2, PLXNA4, PMAIP1, PML, PMS1, PNLIP, PNLIPRP1, POC5, POLE2, POLQ, POLR2M, POM121L12,
POPDC1, POU1F1, POU2AF2, POU2AF3, POU2F1, POU3F2, POU3F4, POU5F1B, PPARG, PPAT, PPFIBP1, PPFIBP2, PPIP5K2, PPM1A, PPM1H, PPM1K, PPM1L, PPP1CB, PPP1R12A, PPP1R36, PPP1R3B, PPP6C, PPP6R3, PRDM1, PRDM10-DT,
PRDM11, PRDM9, PRDX6, PRELID2, PREP, PREX2, PRICKLE1, PRKAA2, PRKACB, PRKAR2B, PRKCA, PRKCE, PRKD1, PRKG1, PRKN, PRKRIP1, PRLR, PRMT3, PRMT6, PRPS1L1, PRR14L, PRR15L, PRR20E, PSAT1, PTBP2,
PTER, PTGER2, PTGER4, PTGIS, PTHLH, PTN, PTPDC1, PTPN1, PTPN12, PTPN13, PTPN21, PTPRG, PTPRJ, PTPRM, PTPRR, PTTG2, PXDN, PYGB, PYM1, QKI, RAB21, RAB3B, RAB4A, RAB9BP1, RABL3,
RAD18, RAF1, RAI14, RAI2, RALBP1, RALYL, RAMP1, RANBP10, RANBP17, RANBP3L, RAP1A, RAPGEF5, RARRES1, RASA1, RASAL2, RASGEF1B, RASSF3, RASSF6, RB1CC1, RBFOX1, RBM20, RBM33, RBM47, RBMS1, RBMS3,
RCL1, RD3, RDH11, RDX, REG3A, RELN, REP15, RERE, RERGL, RETREG1, REXO1L2P, REXO2, RFC3, RFESD, RFFL, RFPL4B, RFX3, RFX6, RGMB, RGS1, RGS13, RGS18, RGS2, RGS22, RGS6,
RGS7BP, RHOBTB1, RHOU, RIC8B, RIMS1, RIMS2, RIOK2, RIPOR2, RMDN2, RND3, RNF145, RNF2, RNLS, ROR2, RORA, RP1, RPA3, RPA4, RPAP3, RPL21P44, RPL22L1, RPL23P8, RPLP1, RPS29, RPS6KA3,
RPS6KC1, RPSAP52, RRBP1, RSBN1L, RSPH14, RSPO3, RTN1, RTN4, RUNDC1, RWDD3, RYBP, RYR3, SALL3, SAMD12, SAMD8, SASH1, SBF2, SBK1, SC5D, SCAP, SCAPER, SCARA5, SCMH1, SCPEP1, SCRN1,
SDK1, SEC22C, SEL1L, SELENOT, SEM1, SEMA3A, SEMA6A, SEMA6D, SERBP1, SERGEF, SERINC5, SERP2, SERPINB2, SERPINI1, SESTD1, SETBP1, SETD7, SETX, SFMBT2, SGK3, SH2D4A, SH2D4B, SH2D7, SH3BGRL, SH3D19,
SH3PXD2B, SH3RF1, SH3TC2, SHISA9, SHROOM3, SIDT1, SIK3, SIRAL1, SIRPA, SIX4, SKINT1L, SLAIN2, SLC10A2, SLC10A7, SLC16A14, SLC16A7, SLC17A2, SLC1A1, SLC20A1, SLC22A1, SLC22A10, SLC22A15, SLC22A23, SLC22A25, SLC22A3,
SLC24A5, SLC25A17, SLC25A26, SLC25A36, SLC25A37, SLC26A3, SLC26A7, SLC2A10, SLC2A12, SLC2A13, SLC35C1, SLC35F2, SLC35F4, SLC36A3, SLC38A4, SLC38A9, SLC39A10, SLC39A6, SLC41A2, SLC43A1, SLC4A4, SLC5A9, SLC66A1LP, SLC7A11, SLC8A1,
SLC9A2, SLC9A7, SLC9A8, SLC9A9, SLCO1A2, SLCO1C1, SLCO2A1, SLCO6A1, SLITRK1, SLITRK3, SLITRK6, SLK, SLX4IP, SMAD4, SMAP1, SMARCA1, SMARCA2, SMC2, SMIM14, SMIM20, SMS, SMYD3, SNCA, SNHG14, SNORA33,
SNORA80B, SNRNP40, SNRPB, SNTG2, SNX1, SNX25, SOCS6, SORBS1, SORBS2, SOX13, SOX2-OT, SOX9, SP4, SPAG1, SPAG16, SPAG6, SPARCL1, SPART, SPATA13, SPATA2, SPATA6, SPATS2L, SPECC1, SPEF2, SPG21,
SPIC, SPIDR, SPINK5, SPIRE1, SPMIP2, SPOCK1, SPPL3, SPRED1, SPRY2, SPRY4, SPRYD3, SPRYD7, SPTSSA, SQOR, SRFBP1, SRGAP3, SRP9, SRPK2, SS18, SSTR1, ST3GAL5, ST6GALNAC3, ST7-AS2, STAG1, STAP1,
STARD13, STARD3NL, STARD4, STARD6, STAU2, STEAP4, STIL, STIM2, STK26, STK31, STK4, STMN2, STOM, STON2, STPG1, STPG2, STRBP, STX18, STX7, STXBP4, STXBP5L, STXBP6, STYXL2, SUCLG2, SUDS3,
SUGCT, SULT1E1, SUMO1P1, SUSD4, SUSD5, SV2B, SV2C, SVIP, SWT1, SYBU, SYK, SYN3, SYNJ1, SYNRG, SYPL1, SYT13, SYT4, TACR1, TAF1B, TAFA2, TANC1, TBC1D1, TBC1D22A, TBC1D22B, TBC1D5,
TBC1D8, TBCE, TBL1XR1, TBX15, TBX19, TBX3, TBXT, TCF12, TCF20, TCIM, TCTN2, TDP1, TENT2, TENT4B, TERB2, TERC, TET1, TEX14, TEX2, TEX36, TFEC, TFPI, TGFBR3, TGFBRAP1, THBS1,
THRA, THRAP3, THSD4, THSD7A, TIAM1, TIGD6, TJP1, TK2, TKTL2, TLE4, TLL1, TLL2, TLN2, TLR3, TLR4, TM4SF18, TM9SF2, TMC3, TMC5, TMC6, TMCC3, TMCO5A, TMEFF2, TMEM11, TMEM114,
TMEM135, TMEM161B, TMEM163, TMEM164, TMEM200A, TMEM216, TMEM220, TMEM26, TMEM33, TMEM42, TMEM45A, TMEM72, TMSB4XP8, TMTC1, TMTC2, TMTC3, TMX4, TNFAIP2, TNFAIP3, TNFRSF10B, TNFRSF11B, TNFRSF8, TNFSF10, TNFSF11, TNFSF13B,
TNIK, TNRC6B, TNS3, TOB1, TOMM20, TOP1P1, TOP2B, TOPAZ1, TOPBP1, TOX, TP53TG1, TP63, TPD52, TPK1, TPRG1, TRAPPC12, TRDMT1, TRIM2, TRIM33, TRIM36, TRIM52, TRIO, TRIP12, TRIQK, TRPA1,
TRPM7, TRPM8, TSC2, TSEN15, TSHZ2, TSKU, TTC13, TTC17, TTC28, TTC29, TTI1, TTK, TTLL5, TTLL7, TTTY3B, TUBB7P, TUBD1, TUBGCP3, TUT1, TXLNGY, TXNDC16, TXNRD1, TYRP1, U2SURP, UACA,
UAP1, UBE2E2, UBE2E3, UBE2G1, UBE2MP1, UBE2R2, UBE3C, UBE4A, UBIAD1, UBN1, UBXN2B, UCHL1, UCK2, UGT2A1, UGT2A3, UGT2B28, UGT2B7, UGT3A2, UGT8, UHRF2, UNC13B, UNC5D, UNC79, UNC80, UPP1,
URB2, URI1, USH2A, USP10, USP24, USP25, USP3, USP37, USP50, USP54, USP8, USP9X, UST, UTRN, UVRAG, VASH1, VCAN, VCL, VDAC1, VEZT, VGLL3, VIT, VPS13C, VPS13D, VPS41,
VPS8, VTI1A, VWA8, VWC2, VXN, WARS2, WASHC3, WASL, WDPCP, WDR11, WDR70, WDR72, WIF1, WNK1, WNT5A, WT1, WWC1, WWP2, WWTR1, XKR5, XKR9, XPNPEP1, XPO7, XPOT, XRN2,
YAP1, YIPF5, ZBTB1, ZBTB10, ZBTB20, ZBTB8B, ZC3H12C, ZC3H15, ZC3H7A, ZC3HAV1, ZCCHC2, ZCCHC7, ZFAND3, ZFAND6, ZFHX4, ZFP36L1, ZFYVE9, ZNF143, ZNF22, ZNF23, ZNF277, ZNF322, ZNF341, ZNF365, ZNF385B,
ZNF486, ZNF521, ZNF589, ZNF609, ZNF610, ZNF621, ZNF697, ZNF777, ZNF804A, ZNF831, ZNG1E, ZSCAN23
